# H3K4ac_H9

Organism: Homo sapiens
Source: Harmonizome dataset Roadmap Epigenomics Histone Modification Site Profiles
Set type: histone modification site profile
Association: gene-histone modification site profile associations by modification of histone near gene in cell or tissue
Measurement: histone DNA-binding by ChIP-seq

Genes (2998):
AADACL3, AADAT, AARSD1, AASDH, AASDHPPT, ABCA1, ABCA11P, ABCC1, ABCE1, ABCF3, ABHD18, ABRACL, ABTB2, ACAA2, ACACA, ACAD10, ACAD11, ACAT2, ACLY, ACO2, ACOT13, ACP1, ACP2, ACSM6, ACTA1,
ACTB, ACTG2, ACTL7A, ACTN3, ACTR1B, ACTR3B, ACTR8, ACTRT2, ACVR1B, ACYP2, ADAM17, ADAM9, ADAMTS14, ADAMTS19, ADAMTS6, ADARB2-AS1, ADAT1, ADCK5, ADGRD1, ADI1, ADNP, ADORA2B, ADPRH, ADRM1, AFDN,
AFDN-DT, AFG3L1P, AFG3L2, AFMID, AGBL3, AGK, AGL, AGMAT, AGO2, AGO3, AGPAT4, AHSA2P, AIDA, AIMP2, AKAP9, AKR1B15, AKR7A2, ALDH3B1, ALG2, ALG3, ALG6, ALG8, ALKBH2, ALKBH5, ALS2,
AMOTL2, AMPD3, ANAPC10, ANAPC13, ANAPC16, ANAPC7, ANGEL2, ANKIB1, ANKK1, ANKRA2, ANKRD12, ANKRD13D, ANKRD2, ANKRD24, ANKRD37, ANKRD40, ANKRD45, ANKRD50, ANKRD9, ANLN, ANO10, ANO6, ANO7, ANP32E, ANXA4,
ANXA5, ANXA7, AOPEP, AP1S2, AP2A1, AP3B2, AP5M1, APBA2, APIP, APLNR, APOBEC3B, APOE, APOF, APOM, APTX, AQP11, ARF4, ARF5, ARFGEF2, ARFIP2, ARGLU1, ARHGAP10, ARHGAP12, ARHGAP40, ARHGAP5,
ARHGAP5-AS1, ARHGEF2, ARHGEF9, ARID4A, ARID4B, ARIH1, ARIH2, ARIH2OS, ARL3, ARL4A, ARL4D, ARL5A, ARL6IP1, ARL6IP6, ARMC3, ARMC5, ARMC8, ARMCX4, ARNT, ARPC1A, ARPC2, ARSD, ASAH2B, ASAP2, ASB16,
ASB16-AS1, ASB3, ASCC1, ASH2L, ASIC2, ASIC3, ASL, ASNS, ATAD1, ATAD2, ATAD2B, ATAD5, ATF2, ATF6B, ATF7IP, ATG13, ATG2B, ATG9A, ATIC, ATL2, ATM, ATP10A, ATP1B3, ATP2A1, ATP2A2,
ATP2B4, ATP5F1A, ATP5F1B, ATP5MC3, ATP5MG, ATP5PF, ATP6V0B, ATP6V1C1, ATPAF1, ATPSCKMT, ATRAID, ATRNL1, ATXN1L, ATXN2L, ATXN3, AUP1, AURKA, AURKC, AVEN, AVIL, AVL9, AZI2, AZU1, B2M, B3GALNT2,
B3GALT4, B3GNT7, B4GALT2, B4GALT3, BAG1, BAIAP3, BAZ2B, BBC3, BCAS2, BCAT1, BCL10, BCL2, BCL2L11, BCL2L12, BCL7A, BCRP3, BCS1L, BDNF-AS, BEND6, BET1, BGN, BHLHA9, BHLHE40, BIN2, BIRC2,
BIRC6, BLOC1S2, BLOC1S6, BLTP3A, BMP2K, BMS1, BNIP2, BNIP3L, BOD1L1, BOLA3, BOLA3-DT, BOP1, BPHL, BRAF, BRAP, BRAT1, BRCA2, BRD1, BRD8, BRD9, BRIX1, BROX, BRPF3, BRWD1, BSDC1,
BSN, BSN-DT, BTBD1, BTBD18, BTBD3, BTBD8, BTBD9, BTF3L4, BTG1, BTG4, BTN2A1, BTN2A3P, C10orf90, C11orf24, C11orf71, C12orf56, C15orf61, C17orf107, C17orf58, C18ORF21, C18orf63, C1D, C1orf35, C1orf56, C1orf74,
C1RL, C20orf202, C21orf91, C2CD5, C2orf42, C2orf69, C2orf76, C2orf80, C3orf18, C3orf62, C4orf36, C4orf46, C5orf15, C5orf24, C5orf34, C5orf63, C6orf118, C6orf141, C8orf33, C9orf163, C9orf40, C9orf43, C9orf72, CA11, CA6,
CAB39L, CABLES2, CACNA1A, CACNA2D1, CACNA2D2, CACTIN, CACUL1, CACYBP, CALHM2, CALR, CALR3, CAMK2D, CAMKMT, CAMTA1, CAND1, CANX, CAP1, CAPN9, CAPZA1, CARNMT1, CASC2, CASD1, CASP3, CASP8AP2, CASP9,
CATSPER4, CATSPERE, CBLB, CBLL1, CBLN3, CBX1, CBX3, CBX3P2, CCAR1, CCDC107, CCDC122, CCDC124, CCDC14, CCDC15, CCDC154, CCDC157, CCDC162P, CCDC171, CCDC172, CCDC174, CCDC18, CCDC186, CCDC50, CCDC66, CCDC71,
CCDC71L, CCDC77, CCDC80, CCDC82, CCDC87, CCDC90B, CCN2, CCNA2, CCNB2, CCNC, CCND2, CCND3, CCNG2, CCNI, CCNJ, CCNT2, CCRL2, CCSAP, CCT3, CCT4, CCT6A, CCT6A2P, CCT6B, CD209, CD24,
CD2AP, CD2BP2, CD300LF, CD46, CD58, CDC123, CDC14B, CDC23, CDC26, CDC27, CDC45, CDC5L, CDC7, CDC73, CDCA5, CDCA7L, CDHR2, CDIN1, CDK13, CDK2, CDK2AP2, CDKN2AIP, CDS1, CDT1, CEMIP2,
CENPBD1P, CENPC, CENPF, CENPH, CENPK, CENPL, CENPN, CENPO, CENPS, CENPS-CORT, CEP152, CEP192, CEP350, CEP44, CEP57, CEP63, CEP70, CEP76, CEP83, CEPT1, CERS2, CES4A, CETN3, CFAP126, CFAP20DC,
CFAP92, CFL1P1, CFLAR, CGAS, CHCHD1, CHCHD4, CHCHD5, CHCHD6, CHCHD7, CHD1L, CHD7, CHEK1, CHI3L1, CHLSN, CHM, CHMP2B, CHMP3, CHMP4A, CHMP5, CHRAC1, CHRDL1, CHRNA5, CHST13, CHST14, CHUK,
CHURC1, CHURC1-FNTB, CIAO3, CIAPIN1, CIBAR1, CIBAR1-DT, CIDECP1, CIMAP3, CINP, CIP2A, CIROZ, CISD1, CISD2, CITED2, CIZ1, CKAP4, CKAP5, CLASP1, CLASP2, CLCC1, CLCN3, CLCN7, CLEC3B, CLEC4G, CLHC1,
CLINT1, CLIP1, CLK1, CLN5, CLN6, CLOCK, CLTC, CMPK1, CMSS1, CMTM5, CNN3, CNNM2, CNOT1, CNOT11, CNOT7, CNOT8, CNPY2, COA4, COA7, COCH, COG5, COG8, COL4A6, COMMD10, COMMD4,
COP1, COPA, COPS4, COPS7A, COQ5, COQ7, COQ9, COX10, COX11, COX15, COX18, COX4I1, COX7A2, COX7A2L, COXFA4, COXFA4L2, CPAP, CPEB3, CPNE1, CPNE8, CPSF6, CPSF7, CPXM2, CR1, CRCP,
CREB3L1, CREB3L3, CREBZF, CRELD1, CREM, CRIM1, CRIPT, CRKL, CRX, CRY1, CRYBB1, CRYZ, CS, CSDE1, CSNK1G3, CSRNP1, CST2, CST4, CSTF1, CSTF2T, CTC1, CTDP1, CTDSPL2, CTH, CTHRC1,
CTNNB1, CTPS1, CTPS2, CTSC, CTSL, CTSO, CUL5, CUL7, CUTA, CUTC, CWC27, CWF19L1, CXCL5, CYB561D2, CYB5R5, CYBRD1, CYFIP2, CYP4V2, CYP51A1, CYYR1, DAB2IP, DAGLB, DAP, DAP3, DARS1,
DARS2, DAZAP2, DBF4B, DBI, DBNDD1, DBR1, DBT, DCAF11, DCAF12, DCAF16, DCAF6, DCK, DCLRE1A, DCP1B, DCTN4, DCTN6, DCTPP1, DCUN1D1, DCUN1D2, DDB2, DDIT3, DDX19A, DDX21, DDX23, DDX39A,
DDX3X, DDX47, DDX5, DDX51, DDX52, DDX55, DDX60, DDX60L, DECR1, DEGS1, DENND1C, DENND2D, DENND4B, DENND6B, DEPDC1B, DEPDC4, DERA, DERL2, DES, DGLUCY, DGUOK, DHFR, DHRS12, DHTKD1, DHX15,
DHX29, DHX33, DHX35, DHX36, DHX38, DHX40, DHX8, DHX9, DICER1-AS1, DIMT1, DIS3L, DLD, DMAC2, DMC1, DMTF1, DNAAF10, DNAAF19, DNAH7, DNAI2, DNAJA4, DNAJB9, DNAJC11, DNAJC13, DNAJC27, DNAJC27-AS1,
DNAJC9, DNAJC9-AS1, DNTTIP2, DOC2B, DOC2GP, DOCK3, DOLK, DOP1A, DPH3, DPH5, DPM1, DPM2, DPY19L4, DPY30, DPYSL3, DR1, DRAM2, DRC8, DRD5, DSE, DSP, DSTN, DTL, DTX3, DUS2,
DUS4L, DUSP11, DUSP12, DUSP3, DUSP4, DUSP5, DUSP6, DUT, DYNC1H1, DYNC1LI1, DYNC1LI2, DYNC2I2, DYNLRB1, DYNLT2, DYNLT4, DYRK1B, DYRK2, DZIP3, E2F3, E2F5, E2F6, E2F7, EAF1, ECD, ECEL1P2,
ECH1, ECI1, EDAR, EDC3, EDRF1, EEF1AKMT2, EEF1AKMT3, EEF1B2, EFHC1, EFNA4, EFTUD2, EGFL7, EHBP1, EHD1, EID2B, EIF1B, EIF2AK2, EIF2S3, EIF3A, EIF3B, EIF3I, EIF3J, EIF4A2, EIF4G3, EIF5A,
EIF5B, ELL2, ELOVL5, ELP2, ELP3, EMC3, EMC4, EMC8, EML4, EMP2, EMX1, ENAH, ENC1, ENKUR, ENOSF1, ENTPD2, EP400P1, EPB41L4A-AS1, EPB41L5, EPC1, EPC2, EPCAM, EPCIP-AS1, EPHX3, EPM2AIP1,
EPRS1, EPS8, EPX, ERAP1, ERBIN, ERCC1, ERCC5, ERCC6L2, ERCC6L2-AS1, ERH, ERI2, ERLEC1, ERLIN1, ERMARD, ERP29, ERRFI1, ERV3-1, ESCO1, ESPNL, ESPNP, ETF1, ETFDH, ETNK1, ETV2, ETV5,
EWSR1, EXD1, EXOC5, EXOC7, EXOSC5, EXOSC7, EXT1, EZH2, EZR, F2RL1, FAAP24, FABP1, FAF2, FAHD2A, FAM120A, FAM120B, FAM149B1, FAM169A, FAM171A1, FAM174A, FAM216A, FAM234A, FAM47E, FAM50B, FAM76A,
FANCD2, FANCE, FANCF, FANCL, FASTKD2, FAU, FAXC, FAXDC2, FBXL17, FBXL18, FBXL20, FBXL22, FBXL5, FBXO11, FBXO22, FBXO24, FBXO33, FBXO45, FBXO5, FBXO8, FBXW11, FBXW2, FBXW4, FCGRT, FCSK,
FERMT3, FETUB, FGD6, FGF2, FGFR1OP2, FGFR4, FHIT, FKBP11, FKBP3, FKBP5, FKBP7, FKBP8, FLCN, FLJ37035, FMC1, FN3K, FNBP1L, FNBP4, FNDC3A, FNDC3B, FNIP1, FNTA, FOXA3, FOXI2, FOXL2,
FOXL2NB, FOXN2, FOXO3, FOXP1, FRA10AC1, FRAS1, FRMD6-AS1, FRMD8, FRYL, FSAF1, FSBP, FSCN1, FUBP3, FUCA2, FUNDC2, FUS, FUT2, FXR1, FXR2, FXYD6, FYRD1, FZD5, G2E3, G6PC3, GAB1,
GABPB1, GADD45A, GADD45G, GALNT3, GALNT6, GALR3, GANC, GAPDH, GAR1, GARIN1B, GARIN5B, GARS1, GART, GAS5, GATAD1, GATAD2A, GATAD2B, GATB, GATC, GATD3, GBA1, GBA1LP, GBX2, GCC2, GCN1,
GDAP1, GDE1, GDI2, GEMIN7, GEMIN8, GGA1, GGCT, GGCX, GGPS1, GHDC, GHITM, GIGYF2, GINS3, GINS4, GIPC2, GIPR, GIT1, GJA5, GJB7, GJC1, GLA, GLG1, GLIPR2, GLMN, GLO1,
GLOD4, GLRA4, GLRX3, GLRX5, GLUL, GMCL1, GMEB1, GMFB, GMNN, GMPR2, GMPS, GNB2, GNB3, GNL3L, GNPAT, GNPDA1, GNRHR2, GOLGA4, GOLGB1, GOLM1, GOLPH3, GORAB, GORASP2, GOSR1, GOT2,
GP5, GPAM, GPATCH4, GPBAR1, GPBP1, GPC1, GPC4, GPHN, GPM6B, GPN3, GPR137B, GPR162, GPR176, GPR179, GPR180, GPR25, GPR63, GPX7, GRAMD1A, GRAMD1B, GRB10, GRIPAP1, GRK1, GRPEL2, GRSF1,
GRTP1, GRWD1, GSDMD, GSN, GSR, GSS, GSTCD, GSTO2, GTF2E1, GTF2F2, GTF2H3, GTF2I, GTF2IRD1, GTF3C6, GTPBP4, GUF1, GUSB, GUSBP11, GYS1, H1-3, H2AC12, H2AC14, H2AC15, H2AC20, H2AC25,
H2AC6, H2AC8, H2BC12, H2BC14, H2BC15, H2BC21, H2BC26, H2BC4, H2BC8, H3-3A, H3C12, H3C8, H3P6, H4C5, HACD1, HACD2, HADH, HAGH, HAPSTR1, HARBI1, HAS2, HAUS1, HAUS2, HAUS4, HBP1,
HCFC1R1, HCLS1, HDAC2, HDAC3, HDAC6, HDLBP, HDX, HEBP2, HECTD2, HENMT1, HERC1, HERPUD1, HES1, HEXB, HIF1A, HIGD1B, HILPDA, HIRA, HMCES, HMGA1, HMGB2, HMGCS1, HMGN2, HMMR, HNRNPA0,
HNRNPA2B1, HNRNPA3, HNRNPAB, HNRNPC, HNRNPDL, HNRNPH2, HNRNPK, HNRNPR, HNRNPU, HNRNPUL2, HNRNPUL2-BSCL2, HOMER3, HOXD12, HPX, HRC, HS2ST1, HS3ST3A1, HSD17B14, HSF1, HSP90AA1, HSP90B3P, HSPA13, HSPA2, HSPA4, HSPA5,
HSPA8, HSPA9, HSPBAP1, HSPD1, HSPH1, HVCN1, HYDIN, HYOU1, IBTK, ICA1, ICA1L, ICAM1, ICAM5, ICE2, IDE, IDH3G, IDI1, IFIT1, IFNLR1, IFT140, IFT172, IFT70B, IFT81, IGF2BP1, IGF2BP3,
IGFBP4, IGSF11, IGSF8, IK, IKBKB, IKZF4, IL10RA, IL5RA, ILF2, IMPACT, ING2, ING3, INPPL1, INSIG2, INTS12, INTS13, INTS14, INTS7, INTU, IPO11, IPO13, IPO7, IRAK3, IREB2, IRF6,
IRGQ, IRS1, IRS4, IRX2, IRX2-DT, ISG20L2, IST1, ITCH, ITFG1, ITGB1, ITGB8, IVNS1ABP, IWS1, IZUMO2, JKAMP, JMJD1C, JMJD6, JPH4, JRKL, JTB, JUN, KANSL1L, KAT7, KATNB1, KBTBD2,
KBTBD3, KBTBD4, KCNA3, KCNG1, KCNN2, KCNN3, KCNN4, KCNQ1DN, KCTD10, KCTD14, KCTD17, KCTD20, KDM4A, KDM5A, KDM5C, KDM6A, KDM8, KHDC4, KHDRBS1, KHSRP, KIAA1143, KIAA1958, KIF15, KIF1C, KIF20A,
KIF20B, KIF25, KIF2C, KIF3C, KIF5B, KIF5C, KISS1, KLF1, KLF4, KLF6, KLF7, KLHDC2, KLHDC7B, KLHL21, KLHL23, KLHL28, KLHL32, KLHL42, KLHL7, KLK3, KMT2A, KNCN, KNDC1, KNTC1, KPNA4,
KPNA5, KPNA6, KRABD3, KRAS, KRCC1, KRIT1, KRR1, KRT19P2, KRTAP10-6, KRTCAP3, KTI12, KTN1, KTN1-AS1, KYAT1, KYAT3, L3MBTL1, LACC1, LAG3, LAMB2, LAMTOR2, LAMTOR5, LARGE2, LARS1, LATS1, LCK,
LCLAT1, LCMT2, LCN12, LDAH, LDHB, LDLR, LDLRAD3, LEO1, LGI4, LHFPL2, LHX5, LIAS, LIG1, LIG3, LILRB5, LIM2, LIMK2, LIN9, LINC00051, LINC00112, LINC00324, LINC00339, LINC00523, LINC00526, LINC01465,
LINC02716, LINC02872, LINC02908, LINC03042, LIPT1, LLGL1, LMBR1L, LMO3, LOC100128164, LOC100128288, LOC100128398, LOC100128682, LOC100128714, LOC100129361, LOC100129931, LOC100131496, LOC100131564, LOC100131655, LOC100131691, LOC100133315, LOC100270746, LOC100272217, LOC100287015, LOC100287944, LOC100288842,
LOC100289230, LOC100289361, LOC100289511, LOC100506023, LOC100506083, LOC100506178, LOC100506207, LOC100507351, LOC100507373, LOC100507634, LOC100630918, LOC145783, LOC146513, LOC150776, LOC284837, LOC344967, LOC643339, LOC644656, LOC646626, LOC646903, LOC728613, LOC728752, LOC729970, LOC81691, LOX,
LPIN1, LPXN, LRCH1, LRCH3, LRIT1, LRP2, LRP2BP, LRR1, LRRC1, LRRC27, LRRC4, LRRC40, LRRC46, LRRC56, LRRC57, LRRC8A, LRRC8B, LRRN1, LRRN4CL, LRTOMT, LSM14A, LSM5, LTBP4, LTF, LTN1,
LTV1, LUC7L3, LYPD2, LYPLA1, LYRM4, LZTFL1, MACROD1, MACROH2A2, MAD2L1, MAF, MAGED1, MAGOHB, MAGT1, MAK, MALSU1, MAN2A1, MANF, MANSC1, MAOA, MAP1LC3C, MAP2K2, MAP3K13, MAP3K14, MAP3K8, MAP4K5,
MAPDA, MAPK1, MAPK12, MAPK6, MAPKAPK5, MAPKAPK5-AS1, MAPKBP1, MARCHF5, MARCHF6, MARK1, MARK4, MAT2A, MAU2, MB21D2, MBD6, MBLAC2, MBNL3, MBOAT2, MCAT, MCM3, MCM4, MCM6, MCPH1, ME1, ME3,
MEAF6, MED13, MED17, MED19, MED21, MED26, MED28, MED9, MEPE, METAP1D, METTL1, METTL16, METTL18, METTL23, METTL25, METTL6, MEX3B, MEX3C, MFN1, MFN2, MFSD2A, MFSD8, MGA, MIB2, MICOS10,
MICOS10-NBL1, MICU1, MICU3, MIER2, MIMS1, MINDY1, MINDY2, MIOS, MIR1228, MIR1249, MIR1289-2, MIR130A, MIR154, MIR181A2HG, MIR191, MIR192, MIR194-2, MIR2110, MIR218-2, MIR2278, MIR301B, MIR3124, MIR3186, MIR3190, MIR3191,
MIR34B, MIR3655, MIR3665, MIR3687-1, MIR3917, MIR3939, MIR423, MIR425, MIR4253, MIR4326, MIR4441, MIR4449, MIR4472-1, MIR4478, MIR4515, MIR4523, MIR4533, MIR4645, MIR4653, MIR4707, MIR4711, MIR4741, MIR4746, MIR4763, MIR4785,
MIR4787, MIR492, MIR497HG, MIR512-1, MIR512-2, MIR519E, MIR548J, MIR554, MIR618, MIR636, MIR646HG, MIR769, MIR933, MIRLET7B, MIS12, MIS18BP1, MKI67, MKKS, MLEC, MLF1, MLH1, MLLT10, MLXIP, MMP16, MN1,
MND1, MNS1, MOB3B, MOCS3, MORC3, MORF4L1, MPG, MPHOSPH6, MPND, MPV17, MPV17L2, MPZL1, MPZL3, MRFAP1, MRM1, MRM3, MRPL1, MRPL11, MRPL12, MRPL13, MRPL15, MRPL18, MRPL3, MRPL36, MRPL37,
MRPL40, MRPL44, MRPL46, MRPL47, MRPL50, MRPL51, MRPL54, MRPL9, MRPS11, MRPS15, MRPS17, MRPS27, MRPS30, MRPS35, MRPS7, MRPS9, MRRF, MRS2, MRTFA, MSANTD4, MSL2, MSX2P1, MTAP, MTARC1, MTBP,
MTCH2, MTF1, MTF2, MTHFD1L, MTHFD2L, MTHFS, MTHFSD, MTMR12, MTMR2, MTMR7, MTPAP, MTREX, MTRFR, MTX3, MUC12, MUCL3, MUTYH, MVD, MXD1, MYBPHL, MYEF2, MYH10, MYH3, MYH7B, MYL12A,
MYL12B, MYL6B, MYL7, MYLIP, MYLK-AS1, MYNN, MYO3A, MYO5A, MYO9B, MZT2B, N4BP2, N4BP2L2, NAA15, NAA16, NAA25, NAA35, NAA38, NAA50, NADK, NADK2, NAE1, NAF1, NAGPA, NAMPT, NANP,
NAP1L4, NAPA, NASP, NAT10, NAXD, NBN, NCAPG, NCAPG2, NCAPH, NCBP2, NCK1, NCOA2, NCOA3, NCSTN, NDFIP1, NDUFA2, NDUFA3, NDUFA6, NDUFAF1, NDUFAF3, NDUFAF5, NDUFAF6, NDUFB1, NDUFB5, NDUFB6,
NDUFB9, NDUFC2, NDUFC2-KCTD14, NDUFS1, NDUFS3, NDUFS8, NEAT1, NECAP2, NEIL2, NEK4, NEK9, NELFCD, NEMF, NEO1, NEXN, NF1, NFATC2IP, NFATC4, NFE2L2, NFKBID, NFU1, NFYA, NGDN, NGRN, NHLRC1,
NHLRC2, NINL, NIP7, NIPBL, NIPSNAP3B, NIT1, NKPD1, NLN, NLRC3, NMD3, NME1, NME1-NME2, NME4, NME6, NMRK1, NMRK2, NOA1, NOB1, NOC4L, NODAL, NOL10, NOL12, NOL7, NONO, NOP2,
NOP53, NOP58, NOTCH2, NOXO1, NPAT, NPC1, NPHP3, NPHP3-ACAD11, NPHP3-AS1, NPM1, NR1H2, NR2E1, NR2E3, NR2F6, NRAS, NRDC, NRF1, NRSN2, NRXN2, NSD3, NSMAF, NSRP1, NSUN2, NSUN7, NTPCR,
NTSR1, NUBP1, NUBP2, NUCKS1, NUDC, NUDCD2, NUDCD3, NUDT15, NUDT16, NUDT16L2P, NUDT5, NUDT7, NUF2, NUMA1, NUMB, NUP153, NUP155, NUP188, NUP210L, NUP214, NUP35, NUP42, NUP54, NUP88, NUTM1,
NXPH3, ODF2L, ODF4, ODR4, OGFOD1, OIP5-AS1, OPA1, OR13J1, OR51M1, ORAI3, ORC3, ORC6, ORMDL1, OSBPL1A, OSER1, OSGEPL1, OSR2, OSTCP1, OSTF1, OSTM1, OTOP2, OTUD6B, OVOL1, OXA1L, OXLD1,
OXNAD1, OXSR1, P4HTM, PAAF1, PABPC1, PACC1, PADI3, PAICS, PAIP2, PAK3, PALM2AKAP2, PALS1, PANK1, PAPOLA, PAQR9, PARP4, PAX1, PAXBP1, PAXIP1, PCCA, PCDHA10, PCDHA4, PCDHB15, PCDHGA11, PCDHGC4,
PCGF1, PCGF2, PCLO, PCM1, PCMTD2, PCNA, PCNP, PDCD10, PDCD11, PDCD2L, PDCL, PDCL3, PDE12, PDE3B, PDF, PDIA3, PDP2, PDS5A, PDZD2, PDZD8, PDZK1IP1, PDZRN3, PEBP1, PERM1, PERP,
PET100, PEX12, PEX13, PEX39, PEX7, PFDN2, PFDN4, PFKFB2, PFN2, PGAP1, PGD, PGK1, PGRMC2, PHACTR4, PHAF1, PHC3, PHETA1, PHF10, PHF14, PHF20, PHF5A, PHLDA1, PHLDA3, PHLPP1, PHTF1,
PIEZO2, PIGF, PIK3R3, PIK3R4, PIM1, PIM2, PIN4, PIP5KL1, PIPOX, PITPNA, PJVK, PKD1L1, PKIA, PKIB, PKNOX1, PKP1, PKP3, PLA2G2E, PLAAT2, PLAAT5, PLAG1, PLBD1, PLCB2, PLCD1, PLCG1,
PLEKHA5, PLEKHA8P1, PLEKHG6, PLEKHH3, PLEKHO2, PLIN2, PLK1, PLK2, PLOD1, PLPP1, PLVAP, PLXDC2, PMAIP1, PMEL, PMEPA1, PMF1, PMF1-BGLAP, PML, PMS2, PMS2P4, PMVK, PNISR, PNMA8B, PNN, PNO1,
PNPLA6, PNPT1, POFUT4, POGK, POGLUT1, POLA1, POLB, POLDIP3, POLE2, POLE3, POLE4, POLG2, POLI, POLR1A, POLR1C, POLR1H, POLR2B, POLR2K, POLR2M, POLR3D, POLR3K, POU2F1, PPA2, PPDPF, PPID,
PPIG, PPIL1, PPIL4, PPM1G, PPM1K, PPP1CB, PPP1R14D, PPP1R15B, PPP1R3D, PPP1R9B, PPP2CA, PPP2R1B, PPP2R3A, PPP2R3B, PPP2R5E, PPP4R3B, PPP5C, PPWD1, PRADC1, PRAF2, PRC1, PRCC, PRDX1, PRDX2, PRDX3,
PRDX6, PREB, PRELID3B, PREPL, PRH1-PRR4, PRIMPOL, PRKAA1, PRKAB2, PRKACB, PRKAG1, PRKAR1A, PRKAR1B, PRKCD, PRKCQ, PRKDC, PRKN, PRKRA, PRKRIP1, PRLR, PRMT3, PRMT5, PRMT7, PRMT9, PROKR1, PROSER1,
PRPF4, PRPF40A, PRPH, PRR11, PRR13, PRR14, PRR34, PRRC2C, PRRT1, PRX, PRXL2B, PSD4, PSEN1, PSKH1, PSMA1, PSMA4, PSMB2, PSMB7, PSMC3, PSMC5, PSMD3, PSMD4, PSMD5, PSME3IP1, PSPH,
PTAFR, PTBP1, PTBP2, PTCD2, PTCD3, PTDSS1, PTK2, PTK7, PTP4A1, PTPDC1, PTPN13, PTPN14, PTPN7, PTPN9, PTPRG, PTRH2, PTRHD1, PTS, PUM3, PURG, PUS10, PUS7, PXYLP1, PYGM, QARS,
QKI, QRSL1, QSER1, QTGAL, QTRT2, R3HCC1L, RAB10, RAB11A, RAB11FIP2, RAB1B, RAB21, RAB25, RAB28, RAB39A, RAB4B, RAB4B-EGLN2, RAB5A, RABGEF1, RABL3, RACGAP1, RACK1, RAD1, RAD50, RAD51, RAD51AP1,
RAD54B, RAD9B, RALA, RALGAPB, RAMP2, RAN, RAP1B, RAP1GDS1, RAP2C, RARS2, RASA2, RASA3, RASIP1, RASSF3, RAVER1, RAVER2, RAX2, RB1CC1, RBBP4, RBBP8, RBFA, RBL1, RBM12, RBM12B, RBM12B-AS1,
RBM14, RBM14-RBM4, RBM18, RBM19, RBM22, RBM23, RBM25, RBM39, RBM4, RBM42, RBM43, RBM4B, RBM5, RBM7, RBMXL1, RBPJ, RBPJL, RBPMS, RBSN, RCBTB1, RCE1, RCHY1, RCN1, RECK, RECQL5,
REEP2, REEP3, REEP4, REEP6, RELL2, RFC1, RFC2, RFC3, RFWD3, RGL3, RGMB, RGS5, RHBDD3, RHBDF1, RHBDL2, RHBG, RHOB, RHOH, RHPN1, RHPN1-AS1, RIBC1, RIBC2, RIC3, RIF1, RIPK2,
RLF, RLIM, RMI1, RMP64, RMST, RNASE1, RNASEH1, RNF103, RNF114, RNF121, RNF13, RNF138P1, RNF146, RNF151, RNF2, RNF20, RNF34, RNF38, RNF4, RNF6, RNH1, RNMT, RNU12, RNU6ATAC, ROCK1,
ROR2, RPA2, RPAIN, RPAP2, RPF1, RPF2, RPL13AP20, RPL14, RPL15, RPL17, RPL17-C18orf32, RPL22, RPL22L1, RPL23, RPL27, RPL30, RPL31, RPL34, RPL35A, RPL36AL, RPL37, RPL39, RPL39L, RPL5, RPL6,
RPL7, RPL7L1, RPL9, RPLP0, RPP25, RPRD1B, RPRD2, RPS12, RPS13, RPS20, RPS26, RPS27, RPS27A, RPS27L, RPS6, RPSA2, RPUSD1, RPUSD4, RRN3, RRP7A, RSBN1, RSBN1L, RSF1, RSL24D1, RSPH1,
RSPH4A, RSPRY1, RSRC2, RTCA, RTN4IP1, RTN4RL2, RTP1, RTRAF, RTTN, RUFY1, RUNDC1, RUSC1-AS1, S100A16, S100A5, S100Z, S1PR4, SACS, SAE1, SAFB, SAFB2, SAMD4A, SAP30BP, SARS2, SASS6, SC5D,
SCAF11, SCAMP1, SCAND1, SCAND3, SCARF2, SCARNA17, SCARNA2, SCFD1, SCGB1A1, SCGB2B2, SCN2B, SCN5A, SCYL3, SDF2, SDHAF2, SDHAF4, SDHD, SDK2, SEC14L6, SEC23A, SEC23IP, SEC24A, SEC24B, SEC24D, SEC61A1,
SEC61B, SEC61G, SEC62, SECISBP2, SEH1L, SELENOF, SELENOK, SEMA3G, SEMA5A, SENP5, SENP6, SEPTIN10, SEPTIN11, SEPTIN7, SEPTIN7P2, SERBP1, SERINC1, SERPINB8, SERPINE3, SERPINH1, SERTAD2, SERTAD3, SETD1A, SETD2, SETD9,
SETDB1, SETDB2, SETX, SF1, SF3A1, SF3B5, SFR1, SFT2D2, SFT2D3, SFTA1P, SFXN2, SFXN4, SGF29, SGO1, SGSM2, SGTB, SH2B3, SH2D4B, SH3BGR, SH3BGRL2, SH3BGRL3, SH3BP5L, SH3GLB1, SH3GLB2, SH3RF1,
SH3RF2, SHARPIN, SHF, SHISA9, SHISAL1, SHISAL2B, SHLD1, SIAH1, SIGIRR, SIGLEC7, SIK3, SINHCAF, SIRAL1, SIX4, SKA2, SKIDA1, SLAIN1, SLAMF9, SLC11A2, SLC15A3, SLC16A9, SLC19A2, SLC20A1, SLC22A4, SLC25A10,
SLC25A13, SLC25A17, SLC25A25, SLC25A32, SLC25A36, SLC25A37, SLC25A38, SLC25A5, SLC25A6, SLC26A6, SLC27A1, SLC27A3, SLC30A5, SLC30A7, SLC35A5, SLC35B1, SLC35C1, SLC35F5, SLC35H1, SLC36A2, SLC36A4, SLC37A4, SLC38A2, SLC38A6, SLC39A10,
SLC39A14, SLC39A6, SLC39A9, SLC4A1, SLC4A1AP, SLC4A5, SLC66A1, SLC66A3, SLC71A1, SLC7A10, SLC7A11, SLC7A6OS, SLC9A8, SLC9B1, SLC9D1, SLFN13, SLFNL1, SLMAP, SLMO2-ATP5E, SLTM, SMAD2, SMAP1, SMARCA5, SMARCAD1, SMARCE1,
SMC1A, SMC1B, SMC5, SMCHD1, SMG5, SMG7, SMG7-AS1, SMG9, SMIM15, SMIM19, SMNDC1, SMO, SNAP23, SNF8, SNHG10, SNHG11, SNHG15, SNHG5, SNHG7, SNHG8, SNN, SNORA13, SNORA24, SNORA26, SNORA33,
SNORA52, SNORA6, SNORA65, SNORA70D, SNORD100, SNORD110, SNORD1C, SNORD22, SNORD27, SNORD28, SNORD31, SNORD36C, SNORD45C, SNORD46, SNORD50A, SNORD60, SNORD74, SNORD95, SNRNP200, SNRNP25, SNRNP27, SNRNP35, SNRNP40, SNRNP70, SNRPA,
SNRPB2, SNRPC, SNRPE, SNRPF, SNU13, SNX13, SNX19, SNX22, SNX5, SNX6, SNX9, SOAT2, SOCS2, SOCS5, SON, SORBS1, SORD, SOST, SOWAHC, SOX10, SOX12, SOX2, SP3, SPAG4, SPAG5,
SPAG5-AS1, SPAG9, SPATA2, SPATA8, SPATS2, SPECC1L, SPHK2, SPIN1, SPMIP5, SPNS1, SPOPL, SPRED3, SPRR1A, SPRTN, SPRY4, SPSB3, SPTB, SPTBN4, SPTY2D1, SRC, SRCAP, SRD5A1, SREK1, SREK1IP1, SRGAP3,
SRM, SRP14, SRP54, SRP72, SRRM1, SRSF11, SRSF2, SRSF4, SRSF5, SRSF7, SS18, SS18L2, SSBP1, SSBP4, SSC4D, SSH3, SSR3, SSR4, SSU72, ST13, ST20, ST6GALNAC3, ST7-AS1, ST7-OT4, ST7L,
ST8SIA2, STAB1, STAG1, STAG3L4, STAM, STAM2, STAMBP, STAR, STARD4, STAT5B, STAU2, STH, STIL, STK11IP, STK24, STK26, STK4, STMN1, STOM, STPG1, STPG2, STRADA, STRAP, STRN, STRN3,
STT3A, STT3B, STUB1, STX18, STX3, STXBP2, STXBP4, SUCLG2, SUCO, SUGP1, SUGT1, SULF2, SUPT16H, SUPT20H, SUPT3H, SUPT6H, SUPT7L, SUPV3L1, SUV39H2, SUZ12P1, SWSAP1, SYAP1, SYDE2, SYF2, SYT13,
SYT2, TACC3, TACR2, TADA2A, TAF2, TAF4B, TAF6L, TALDO1, TAMALIN, TAOK1, TAPBPL, TASOR, TAT, TATDN1, TATDN2, TAX1BP1, TBC1D14, TBC1D15, TBC1D32, TBC1D7, TBCA, TBCK, TBL1XR1, TBX4, TBX6,
TCEAL4, TCEAL9, TCEANC2, TCERG1, TCF12, TCF3, TCHP, TCL1B, TCP11L1, TCTN1, TDP1, TDP2, TECPR2, TENT2, TENT4B, TENT5A, TESK1, TEX14, TEX264, TEX44, TEX55, TFB1M, TFG, TFPT, TFR2,
TGM3, THADA, THAP2, THAP5, THAP6, THAP8, THAP9, THEM4, THOC5, THRAP3, TIGAR, TIGD1, TIGD7, TIMM10B, TIMM13, TIMM44, TIMM8B, TIMMDC1, TIPIN, TK1, TK2, TLE1, TLE3, TLE4, TM2D1,
TM2D2, TM7SF2, TM9SF3, TMA16, TMBIM1, TMBIM6, TMCC1, TMED2, TMED4, TMED5, TMEM106B, TMEM107, TMEM116, TMEM123, TMEM129, TMEM167A, TMEM187, TMEM200B, TMEM209, TMEM231, TMEM234, TMEM238, TMEM267, TMEM31, TMEM39A,
TMEM43, TMEM59, TMEM64, TMEM69, TMEM74B, TMEM79, TMEM80, TMEM9, TMEM91, TMEM94, TMEM97, TMF1, TMX2, TMX2-CTNND1, TNFAIP8, TNFRSF13C, TNFRSF21, TNFSF13, TNFSF9, TNKS, TNKS2, TNNT1, TNPO1, TNS2, TOB1,
TOB2, TOE1, TOGARAM1, TOLLIP, TOMM20, TOP1, TOP2B, TOP3A, TOR1AIP1, TP53, TP53BP1, TP53BP2, TP53INP1, TPCN2, TPGS1, TPPP2, TPR, TRA2A, TRABD, TRAF3IP2, TRAPPC12, TRAPPC14, TRAPPC2B, TRAPPC8, TREML2,
TRHDE, TRIAP1, TRIL, TRIM33, TRIM37, TRIM44, TRIM56, TRIO, TRIOBP, TRIP11, TRIP13, TRMO, TRMT11, TRMT13, TRMT5, TRMT61B, TRNT1, TROAP, TRPC1, TRPC4, TRPV1, TSC22D2, TSEN15, TSGA10, TSLIG1,
TSLIG2, TSN, TSNAX, TSNAX-DISC1, TSPAN5, TSPAN6, TSPYL1, TSR1, TSSK1B, TSSK3, TTC17, TTC32, TTC7A, TTF2, TTI1, TTK, TTLL12, TUBA1A, TUBA1C, TUBB4A, TUBGCP2, TUBGCP3, TUG1, TULP2, TUSC3,
TXN, TXNDC11, TXNDC16, TYMS, TYW5, U2SURP, UAP1, UBA2, UBA6, UBAP1, UBE2B, UBE2D2, UBE2D3, UBE2K, UBE2M, UBE2N, UBE2Q1, UBE2Q2, UBE2R2, UBE3A, UBE4B, UBIAD1, UBL3, UBLCP1, UBR5,
UBTD2, UBXN1, UBXN2A, UBXN7, UCKL1, UFD1, UGDH, UGGT2, UGP2, UGT1A6, UHMK1, UHRF2, UNC13A, UNC13B, UPF2, UPF3A, UPK1A, UPK2, UPP1, UQCC6, UQCR11, UQCRC1, UROD, USE1, USHBP1,
USP1, USP14, USP24, USP3, USP32, USP34, USP44, USP46, USP49, USP5, USP8, USP9X, UTP15, UTP3, UTS2B, UVSSA, VEZF1, VEZT, VIL1, VIM, VMA12, VMA22, VMAC, VMP1, VPS13A,
VPS29, VPS33A, VPS35, VPS37A, VPS37B, VPS39, VPS45, VRK2, VSIG10, VSIG2, VTCN1, VTI1A, VTI1B, VWDE, WAC, WARS2, WASL, WDFY3-AS2, WDR1, WDR20, WDR33, WDR35, WDR4, WDR41, WDR45B,
WDR53, WDR59, WDR5B, WDR62, WDR82, WFDC2, WTAP, WWP2, WWTR1-AS1, XAB2, XBP1, XKR4, XKR6, XKR8, XPNPEP1, XPNPEP3, XPO4, XPO6, XPOT, XRCC2, XRCC4, XRCC6, XRN2, XYLT2, YAE1,
YAP1, YARS2, YBX1, YEATS4, YES1, YIF1A, YIPF3, YIPF4, YIPF6, YLPM1, YTHDC1, YTHDF2, YTHDF3, YWHAE, YWHAG, YWHAQ, YY1, YY1AP1, ZBED3, ZBED5, ZBTB10, ZBTB11, ZBTB25, ZBTB43, ZBTB48,
ZBTB6, ZBTB8A, ZC2HC1A, ZC3H14, ZC3H15, ZC3H6, ZCCHC17, ZCCHC8, ZCCHC9, ZDHHC17, ZDHHC20, ZDHHC3, ZDHHC4, ZDHHC5, ZDHHC6, ZDHHC7, ZFAND5, ZFC3H1, ZFP2, ZFP30, ZFP36L1, ZFP64, ZFP69B, ZFP82, ZFP91,
ZFP91-CNTF, ZFPL1, ZFR, ZFYVE27, ZG16, ZIC3, ZIK1, ZKSCAN7, ZMPSTE24, ZMYM1, ZMYM2, ZMYM5, ZMYND19, ZNF101, ZNF106, ZNF132, ZNF133, ZNF134, ZNF140, ZNF141, ZNF142, ZNF143, ZNF146, ZNF18, ZNF180,
ZNF184, ZNF189, ZNF2, ZNF215, ZNF22, ZNF22-AS1, ZNF23, ZNF256, ZNF260, ZNF271P, ZNF273, ZNF274, ZNF280D, ZNF281, ZNF300, ZNF335, ZNF345, ZNF367, ZNF394, ZNF397, ZNF418, ZNF426, ZNF438, ZNF446, ZNF462,
ZNF473CR, ZNF48, ZNF487, ZNF490, ZNF507, ZNF511, ZNF512, ZNF513, ZNF514, ZNF518A, ZNF524, ZNF526, ZNF528, ZNF547, ZNF548, ZNF561, ZNF564, ZNF565, ZNF566, ZNF57, ZNF575, ZNF576, ZNF577, ZNF582, ZNF584,
ZNF587, ZNF589, ZNF606, ZNF610, ZNF611, ZNF614, ZNF621, ZNF626, ZNF629, ZNF638, ZNF660, ZNF663P, ZNF680, ZNF682, ZNF687, ZNF689, ZNF7, ZNF708, ZNF71, ZNF710, ZNF714, ZNF738, ZNF74, ZNF747, ZNF75A,
ZNF763, ZNF775, ZNF785, ZNF788P, ZNF790, ZNF791, ZNF793, ZNF805, ZNF830, ZNF839, ZNF84, ZNF875, ZNRF3, ZRANB2, ZRANB3, ZSCAN21, ZSCAN22, ZSCAN25, ZSCAN30, ZSCAN31, ZSWIM4, ZWINT, ZZZ3
